Organism: Homo sapiens
Source: ChEA3 tissue library, fibroblast
Content: genes co-expressed with the factor in samples of this tissue

Co-expressed genes (300):
PGBD4 HMGN1P14 LRRC37A SULT1A1 SCUBE1 DPP6 C16orf54 TRIM72 GPR35 EFR3B MTHFD2P1 ZSWIM1 CNR2 MIA2 CELF4 USF1 GPLD1 ZNF652 ZNF578 LLNLF-187D8.1 BCDIN3D CFAP157 ELAVL3 RP5-994D16.11 PCDH17
ZNF268 TRIM41 DAW1 PPM1N FGF8 PPIL6 SUZ12P1 PTGIR DCUN1D3 RHD GPR85 PCDHB1 DNASE1 CNKSR2 TIMM50 U2AF1L4 FBXL17 CD3G RSRC1 PDE11A RP11-113I24.1 HIF3A SLC25A48 MPZL3 EMX2
RP11-93O17.2 RPS3AP46 GRM3 ANKRD13D MON1B MARVELD3 RP11-43P5.1 SHOX RAB12 KIAA1210 GDPGP1 ZNF66 KCNJ3 SLC26A4 RP11-451G4.2 MS4A2 FMR1 FGF18 STRIP2 HAUS5 SPATA4 KCNMB1 SLITRK4 GPATCH2 LTB4R
ARID3A RP11-473P24.2 LMO3 EYA1 SERAC1 ZNF397 CDKL1 H2BC26 HNRNPA1P54 MYOG STK31 CCNC PCDH9 AMER3 BTBD7P1 MDGA2 AC091493.1 ADNP SYT14 TOX4 SFI1 LANCL3 CCR4 PPARA CELF5
KXD1 GCM1 ZDHHC15 TIPE1 ERCC4 PIGX RP11-503N18.5 CACNA1A KLHL30 ALG14 EMP2 UBTFL9 PAK3 CD226 ZNF320 ITGAX TIAL1 FBXO48 ZNF70 FAM184B AC083899.1 TNFRSF13C NEUROD1 SPATA17 RPGRIP1
DAAM1 XKR4 PRCP SDC3 ZNF26 PDGFA VAMP2 NIFKP4 PAX5 PER2 ZNF527 ZNF414 WNT3 KCNJ15 RNASEH2B METTL16 LIPH SRGAP2B C10orf67 LRRC4C MOGAT3 FGF12 CTD-2369P2.10 ERBB3 CACNA1D
TNFRSF25 CD47 SENP2 RP11-334E6.2 ANKS1B RP11-354K4.1 CACNA1E SRCIN1 ABC7-42418200C9.1 NMD3 RREB1 AC073055.2 ICA1L PCNX2 SHROOM1 TTC39C ADH6 DR1 OPRK1 BPNT1 ACSF3 CHST5 AC000367.1 GRIN2A TRPM4
ZNF100 CADPS SAMD12 SLC29A4 ZNF891 RP4-569D19.5 ARHGEF26 LYPD4 CAMK2B KLLN ZBTB20 RAD51C FAM110B RP11-44M6.3 RAD52 RSKR BTBD9 PLD5 MAFF ZNF280B MYH7B RUNX3 MIGA1 HINT3 HTATSF1P1
RGS9 STARD9 RAB2B GJD2 SLITRK5 POU2F3 SIX3 BTN3A2 ELAPOR1 TRIM38 PIAS2 KAT8 ZNF546 TNIP3 ZNG1E IL5RA RBM22P2 HOOK2 RBFOX3 FFAR2 PCDHGB6 ANKS4B RP1-34L19.1 LGI1 SLC3A1
PRRT2 STAG2 RP11-38O23.4 MIR1915HG MMACHC GPALPP1 CCNDBP1 FADS3 DENND4A ZC2HC1C MS4A10 FAM234B KBTBD7 SRSF4 TTC7B MSX1 GNPTAB HLA-DQA1 COL19A1 CTD-2062F14.2 NOG CCDC180 ABCD4 FAM76A MRPS23
DOK2 CACNG2 DNMT3A SP110 RP11-628J14.1 STXBP4 KLHL33 ZNF483 DCLRE1C ZNF570 PTAFR RPS6KA6 ZNF506 SCYL3 ZBTB25 CYCSP35 EFCAB11 NOX4 SPINT2 ZNF200 RRN3P3 AHDC1 HOMER2 HNRNPA1P40 PLEKHA3
CADM2 CARD8 FOXB1 COMMD4 NKX3-1 UBTFL11 CRPPA MIX23 HNF1B CDKAL1 RNF122 DLX6 CTSLP2 MYO9A RP11-154D6.2 C9orf78 NOS1AP AL513523.1 AL513523.2 ZYG11A FAR2P1 RP11-350G24.2 FILIP1 ZNF284 ZNF778

Transcription factor: ZNF333 (zinc finger protein 333)
